microRNA set: nerve growth factor receptor binding (GO:0005163)
Species: Homo sapiens
Database: miEAA, GO Annotations indirect mature

microRNAs (18):
- hsa-miR-22-3p
- hsa-miR-200c-3p
- hsa-miR-613
- hsa-miR-132-3p
- hsa-miR-96-5p
- hsa-miR-124-3p
- hsa-miR-10a-5p
- hsa-miR-30a-5p
- hsa-miR-204-5p
- hsa-miR-182-5p
- hsa-miR-15a-5p
- hsa-miR-335-5p
- hsa-miR-1-5p
- hsa-miR-210-3p
- hsa-miR-206
- hsa-miR-1-3p
- hsa-miR-16-5p
- hsa-miR-21-5p
